Set: PMC6591244-41598 2019 45665 MOESM5 ESM.xlsx-UP-Supplementary File S5 Result Of Protein-Protein Network By STRING Database For Up-Regulated Differentially Expressed Genes In Lori-Bakhtiari Sheep Breed
Species: Homo sapiens
Database: Enrichr library Rummagene signatures
Study: PMC6591244
Set type: gene sets mined from supplementary tables of open-access papers
Resource: https://rummagene.com/

Labelled up (19):
- RAD54L (RAD54 like)
- TIMP2 (TIMP metallopeptidase inhibitor 2)
- MYBL2 (MYB proto-oncogene like 2)
- GSN (gelsolin)
- TNFRSF12A (TNF receptor superfamily member 12A)
- DEPP1 (DEPP autophagy regulator 1)
- ATF3 (activating transcription factor 3)
- JUNB (JunB proto-oncogene, AP-1 transcription factor subunit)
- RPS21 (ribosomal protein S21)
- ZFP36 (ZFP36 zinc finger CCCH-type)
- EEF1D (eukaryotic translation elongation factor 1 delta)
- HSPA1A (heat shock protein family A (Hsp70) member 1A)
- PRXL2B (peroxiredoxin like 2B)
- RPL18A (ribosomal protein L18a)
- RARRES2 (retinoic acid receptor responder 2)
- RPL32 (ribosomal protein L32)
- RPLP2 (ribosomal protein lateral stalk subunit P2)
- MAFF (MAF bZIP transcription factor F)
- ITIH4 (inter-alpha-trypsin inhibitor heavy chain 4)
